# protein sequestering activity (GO:0140311)

Organism: Rattus norvegicus
Source: miEAA, GO Annotations indirect mature

microRNAs (3):
- rno-miR-29b-3p
- rno-miR-29c-3p
- rno-miR-29a-3p
